Organism: Homo sapiens
Source: Gene Ontology annotations
Aspect: biological process
Evidence codes: IDA direct assay; IEA electronic annotation; ISS sequence or structural similarity; TAS traceable author statement

Genes annotated directly (7):
- STC1 (stanniocalcin 1): involved in, IDA PMID:16377640
- SLC26A2 (solute carrier family 26 member 2): involved in, ISS; IEA
- MUSTN1 (musculoskeletal, embryonic nuclear protein 1): involved in, IEA
- FGFR3 (fibroblast growth factor receptor 3): involved in, TAS PMID:15748888
- DDR2 (discoidin domain receptor tyrosine kinase 2): involved in, TAS PMID:16626936; ISS; IEA
- NPR2 (natriuretic peptide receptor 2): involved in, IEA
- HMGA2 (high mobility group AT-hook 2): involved in, IDA PMID:21484705

GO term: chondrocyte proliferation
The multiplication or reproduction of chondrocytes by cell division, resulting in the expansion of their population. A chondrocyte is a polymorphic cell that forms cartilage.
Identifier: GO:0035988
Synonyms: cartilage cell proliferation; chondrocyte cell proliferation
Parent terms: is a cell population proliferation
